mannose:sodium symporter activity
Gallus gallus, Gene Ontology annotations

Enables the transfer of a solute or solutes from one side of a membrane to the other according to the reaction: D-mannose(out) + Na+(out) = D-mannose(in) + Na+(in).

Identifier: GO:0140929
Parent terms: is a carbohydrate:monoatomic cation symporter activity; is a solute:sodium symporter activity; is a mannose transmembrane transporter activity
Aspect: molecular function
Evidence codes: IBA biological aspect of ancestor; IEA electronic annotation

Genes annotated directly (1):
- SLC5A10 (solute carrier family 5 member 10): enables, IBA; IEA
